Saccharomyces cerevisiae AWRI1631: curated Gene Ontology annotations
Source: UniProt-GOA
Evidence codes: ISS sequence or structural similarity; TAS traceable author statement

tetrahydrofolylpolyglutamate synthase activity (molecular function, GO:0004326)
- MET7 (Folylpolyglutamate synthase): enables, ISS

Knl1/Spc105 complex (cellular component, GO:0180019)
- KRE28 (Outer kinetochore KNL1 complex subunit KRE28): part of, ISS

cytoplasm (cellular component, GO:0005737)
- MET7: located in, ISS
- SHE2 (SWI5-dependent HO expression protein 2): located in, ISS

cytosol (cellular component, GO:0005829)
- NCS2 (Cytoplasmic tRNA 2-thiolation protein 2): located in, ISS

kinetochore (cellular component, GO:0000776)
- KRE28: located in, ISS

mitochondrial inner membrane (cellular component, GO:0005743)
- MET7: located in, ISS
- INA17 (Inner membrane assembly complex subunit 17): located in, ISS

mitochondrial intermembrane space (cellular component, GO:0005758)
- MDM10 (Mitochondrial distribution and morphology protein 10): located in, TAS

mitochondrial matrix (cellular component, GO:0005759)
- MET7: located in, ISS

mitochondrial outer membrane (cellular component, GO:0005741)
- UTH1 (Probable secreted beta-glucosidase UTH1): located in, ISS
- MDM10: located in, TAS

nucleus (cellular component, GO:0005634)
- KRE28: located in, ISS
- SHE2: located in, ISS
- REC102 (Meiotic recombination protein REC102): located in, ISS

vacuolar membrane (cellular component, GO:0005774)
- AWRI1631_21620 (Vacuolar membrane protease): located in, ISS

homologous chromosome orientation in meiotic metaphase I (biological process, GO:0031619)
- KRE28: involved in, ISS

regulation of meiosis I spindle assembly checkpoint (biological process, GO:1905325)
- KRE28: involved in, ISS

tRNA thio-modification (biological process, GO:0034227)
- NCS2: involved in, ISS

tRNA wobble uridine modification (biological process, GO:0002098)
- NCS2: involved in, ISS
